Organism: Drosophila melanogaster
Source: Alliance of Genome Resources curated wild-type expression

Genes expressed here (2):
- DIP-alpha (Dpr-interacting protein alpha): (adult stage, in situ reporter) PMID:30467080
- Dll (Distal-less): (adult stage, in situ reporter) PMID:18403201

Structure: distal medullary amacrine neuron Dm4
Distal medullary wide-field amacrine neuron whose cell body is located in the anterior region of the cell body rind of the medulla. The main neurite extends into M6, and then turns back to arborize in the boundary between M5 and M6, and in M3B, with mixed morphology arborizations. The arbor varies in shape between cells, covering around 21 columns, but with these areas tiling. It is located in a central position in the column, surrounded by the terminal of photoreceptors R7 and R8, with the cell boundaries following the column boundaries. There are around 40 Dm4 neurons per hemisphere. They are glutamatergic (Davis et al., 2020).
Identifier: FBbt:00003771
Synonyms: Dm4
Parent terms: is a distal medullary amacrine neuron; is a Notch OFF hemilineage secondary neuron; is a adult glutamatergic neuron; is a optic lobe wide-field columnar neuron
